ethanol binding
Bos taurus, Gene Ontology annotations

Binding to ethanol, CH(3)-CH(2)-OH.

Identifier: GO:0035276
Parent terms: is a anion binding; is a alcohol binding
Aspect: molecular function
Evidence codes: IEA electronic annotation

Genes annotated directly (1):
- PRKCE (protein kinase C epsilon): enables, IEA
